Organism: Homo sapiens
Source: Harmonizome dataset GO Biological Process Annotations 2015
Set type: biological process

Genes (29):
- RC3H2 (ring finger and CCCH-type domains 2)
- MALT1 (MALT1 paracaspase)
- AGT (angiotensinogen)
- COPS8 (COP9 signalosome subunit 8)
- NLRP12 (NLR family pyrin domain containing 12)
- EIF2AK2 (eukaryotic translation initiation factor 2 alpha kinase 2)
- TNFRSF10B (TNF receptor superfamily member 10b)
- CHI3L1 (chitinase 3 like 1)
- TNFRSF10A (TNF receptor superfamily member 10a)
- TNFSF15 (TNF superfamily member 15)
- TRAF4 (TNF receptor associated factor 4)
- IRAK1 (interleukin 1 receptor associated kinase 1)
- RC3H1 (ring finger and CCCH-type domains 1)
- SASH1 (SAM and SH3 domain containing 1)
- IKBKG (inhibitor of nuclear factor kappa B kinase regulatory subunit gamma)
- TLR6 (toll like receptor 6)
- TSPAN6 (tetraspanin 6)
- MAP3K7 (mitogen-activated protein kinase kinase kinase 7)
- TRAF2 (TNF receptor associated factor 2)
- CARD10 (caspase recruitment domain family member 10)
- MAS1 (MAS1 proto-oncogene, G protein-coupled receptor)
- ZFP91 (ZFP91 zinc finger protein, atypical E3 ubiquitin ligase)
- TLR3 (toll like receptor 3)
- UACA (uveal autoantigen with coiled-coil domains and ankyrin repeats)
- TRAF6 (TNF receptor associated factor 6)
- TEK (TEK receptor tyrosine kinase)
- TRIM40 (tripartite motif containing 40)
- CARD14 (caspase recruitment domain family member 14)
- RASSF2 (Ras association domain family member 2)

Gene list: regulation of nik/nf-kappab signaling
Any process that modulates the frequency, rate or extent of NIK/NF-kappaB signaling. (Gene Ontology, GO_1901222)
Link: http://amigo.geneontology.org/amigo/term/GO:1901222
